Organism: Homo sapiens
Source: Harmonizome dataset DepMap CRISPR Gene Dependency
Set type: cell line
Association: gene-cell line associations by sensitivity of cell line to gene knockdown
Measurement: relative cell proliferation

Genes (622):
ZDHHC23, HIF3A, SH3PXD2B, NPR1, ZNF7, OTOL1, TBXA2R, TTN, UGT1A1, SAP30L, KLHL26, FAM114A1, ABCG8, WNT8B, B9D1, SMIM24, C1QTNF6, OR8K1, DSCAM, KIR2DL4, ZNF263, ZSCAN10, TMCC3, IL13, SEMA3C,
BOD1L2, TBC1D21, SMURF1, JRKL, TPST2, SLC9D1, PRAMEF12, CHML, STAT1, HOMER1, CFHR2, CAMTA2, DLGAP3, CD27, PCDHA13, AGXT2, UCP2, OR51D1, APLNR, GOLGA4, STEAP2, PROSER2, GGT5, ARHGAP22, DMP1,
VSTM5, MATN3, KCNH3, TNFSF15, CYBB, MYO5C, FKBP1B, OR8H3, ARMH1, CRB2, PIERCE1, FAM9A, POMGNT2, SULT1C2, OR5T1, NDST4, GJA8, CTNNA3, PFN3, CCDC198, TNFRSF11A, GDAP1L1, ZNF287, ARL5A, ZNF367,
RETREG1, OR13A1, PAK6, TRPC5, NOMO1, HCRTR1, LDHAL6B, COL27A1, MFAP5, PAOX, ABCA13, MMUT, POMC, RASIP1, THRB, POU3F3, LCE2D, SBK2, MYLK3, DGKA, LY6G6C, KRTAP5-5, RASSF4, IL12A, MPG,
PIP, DDB2, KANK1, PLXNA3, C10orf62, TRPM6, TEX29, COXFA4L2, PEX16, VPS26C, NPTX1, XCR1, GPR137C, PGF, UMOD, EXOC3L4, RXFP3, PLEKHM3, MARCKS, NPC1L1, KCNK4, LOXHD1, MYO18B, KLK5, CPNE6,
RTN4RL1, ZNF547, PLA2G5, API5, OLIG1, GPX3, KLLN, TEX47, WDR47, ZNF564, RNF166, ARIH2, FZD8, FBXO48, NPHP4, ADD3, ENPP6, MPP2, AK3, PREP, NUP210L, FADS1, SLC68A1, MORN5, REG3A,
FRZB, VPS13C, ATP2C2, KCNF1, MTHFD1L, ADAMTS5, NES, KRTAP20-3, ME1, DIAPH2, EPN3, BTBD6, TMCC1, CELA1, VWA8, FATE1, RFFL, MYRF, DHRS7, PHAF1, OSGIN1, LNP1, INSC, AGTR1, GPR146,
DAPK2, CLCN5, BBX, ZDHHC15, C22orf23, TSTD1, KDM2B, HCAR1, ARHGAP27, OR10P1, PGGHG, GLTPD2, PRF1, SIGLECL1, SLC10A3, MSR1, GNRH2, CDC20B, SLC25A48, P2RX7, EDDM3A, SDK1, USP29, HSPG2, MIP,
TMEM210, KCNMB4, ZRANB3, VAV1, PRR32, ARMCX1, ZNF83, FAM219B, APBA1, KCNK17, FLRT3, IFRD2, PTPRB, STK31, HK1, PROX2, FAM3D, SDCBP2, MMP14, RDH8, NDEL1, DCLK3, ADI1, LONRF3, GDF1,
ZNF441, CRTC2, ADD2, ZNF19, SLC48A1, BCO2, NTPCR, LRP1, DLG4, TBCCD1, IRAG2, FSD2, CSRP2, NTF4, ACY1, IL11, KIF1A, SNX20, NDRG2, SEC14L3, CBX8, FES, OR2M7, ZNF532, HBP1,
SPA17, SEPTIN14, BABAM1, OR2B3, LARP4, NIPA2, NUCB1, IL22RA2, EDN1, CDYL, TM6SF2, GBX1, IRF3, ZSWIM6, DACT2, DISC1, EHD2, TTBK2, D2HGDH, FZD10, CCDC124, KCTD14, CFAP52, GRTP1, SNCAIP,
MIMS2, ZNF705G, TMC6, SOX14, KIF21A, OR8U1, SACK1H, ANPEP, RABEP1, APOBEC3D, HMCN1, CHODL, NLGN1, FGFR1OP2, CCR9, CMKLR2, OR10H5, OR5AC2, DORIP1, FLG, CXCR1, SLC16A11, SPSB1, TMEM18, ST8SIA6,
OR5P3, ST6GALNAC1, HELZ, RASAL3, LRP4, CSTF2T, FHL3, PRR3, LRRC10, NME4, FTO, SPINK9, FBXO6, CD80, TNFRSF18, SPG11, HS3ST2, KCNK16, ROBO2, OSR2, TRAM1L1, TPH1, ABHD8, ARL5C, SLC39A8,
IL11RA, KRTAP9-8, OR5K1, PDPN, CYGB, FAM47C, ZNF18, PRLR, HLCS, NECAB3, FUT1, ZNF32, ITPR1, CMKLR1, KIAA0513, USP20, KLHL3, ACOT8, HAVCR1, PSD, FHOD3, CA3, SLC19A3, ARMC3, CES4A,
HNRNPUL2, ACSM1, STRN4, ATMIN, SRCIN1, RTP1, GREB1L, PPP1R3E, CATSPER3, UACA, PARP6, TTPAL, IL40, MOS, RTP2, FAM194C, FREY1, LONRF2, MEOX2, IGFBP2, KLK11, FABP7, UGT1A5, KRTAP5-6, DNAH10,
CSNK1G2, DPYD, DTNBP1, TRIM35, VOPP1, GPR153, CDX4, MTHFD2L, KRTAP19-7, CHTOP, TK2, OR5AP2, SESN1, OR5D16, OR51B6, SLC9C1, HSF4, ZFPM2, ADAD1, CHRNA1, GABRR2, TRIM14, JAML, COCH, ABHD6,
ZNF649, IL21, BEST4, USF1, IQCF3, PKNOX1, SMIM3, HABP2, IZUMO3, VRTN, BMP5, GNB3, LUC7L, OGN, CCDC186, GAS2L3, SCFD2, NUP62CL, LCA5, USH2A, TAC4, XKR4, PTGS2, LENEP, MYL2,
NCKAP5, PSG9, NKAPL, PWWP2A, TNIP1, SLC6A14, SSTR3, RHPN1, NEXN, SMOC1, ZSCAN32, CCDC160, KRTAP13-1, KLK7, PDE6A, PIM2, CHRNA5, POTEE, OPN1LW, OR10G2, PATZ1, ZSCAN5A, TREM2, TMEM250, SH3BGR,
GIMAP8, PP2D1, TBC1D22A, AKAP12, SLC27A2, TAC3, CDKL5, LTB4R, ABCC11, ZNF556, OLFM1, TMEM267, NPM3, TMEM240, IGSF9B, MIA, GRHL3, ACKR1, GOLIM4, COL25A1, CD1D, ABCA5, HTR2C, UBQLNL, OR4D1,
BTBD1, WASF3, CSPP1, IGFL2, APOBEC4, SLC5A7, INS, AKR1B15, FBLN7, ANKRD33, ABHD11, OR6V1, FAM120B, TTYH1, ZIC5, SSX5, ZC3HAV1, GIGYF2, OR2G6, SPMIP6, C1QL4, FAM151A, PTS, RNF167, OR4K14,
KLHDC9, CRACD, TCL1B, TMED3, ACSM2B, TIMD4, SPATA13, MSRB2, NFAM1, FLYWCH1, PPP1R14C, P2RY4, ZBTB40, PPP1R1C, ASIC2, CEP70, ALDH18A1, PDLIM3, MARK4, P2RY10, GRIN3B, GNAT1, EML4, NTS, PCDHGC3,
STUB1, PRG3, KIF21B, SI, PLEKHN1, ABHD13, TRPM1, OR5H15, BSX, TOLLIP, KLRF1, TGM5, FAM131B, VAMP1, PFKM, BTBD2, KRT7, CST9, PCDHGC5, KCTD5, ZNF136, NALF2, ITGB7, SLC26A8, CRTAM,
DRICH1, TCHP, CD200R1L, DTX2, NEO1, CDC25A, MTMR12, RNF38, HOXC13, ADAMTS3, CDKL4, KMT2C, VXN, AGL, R3HDM4, LITAF, RLN2, TRIM3, SLC15A3, OCIAD2, TUBA4A, CCDC90B, C1QTNF7, GRXCR1, TNNT1,
GPHA2, UBXN2A, CDH7, SUMF2, ADCY2, FREM2, FN3K, SELP, ZNF71, INHA, NPRL2, NOAZFP, FOXO3, HSD11B1, MANBAL, FYB2, BSN, UGT1A3, OR6Y1, PLPP2, PGM5, GH2, ADRB1, CCNB1IP1, PEX7,
TMEM43, TAP2, BMP10, FANCD2OS, OR9K2, MPV17L, ZFP42, MNT, NSUN7, TNMD, UNC13B, PCNX2, RGS12, IL36R, PYM1, RASD1, DCLK2, WASHC2C, CAPNS2, PPP1R13B, CSGALNACT2, KIF5B

Gene list: MAC2A
Anaplastic Large-Cell Lymphoma ALK Negative cell line (Cancer Dependency Map)
Link: https://depmap.org/portal/cell_line/ACH-001119
